SPINK1 (Homo sapiens): relations recorded in MSigDB transcription factor motif sets

SPINK1 has its expression controlled by HNF1A; ONECUT1.